SEPTIN1 (Homo sapiens): relations recorded in MSigDB transcription factor motif sets

SEPTIN1 has its expression controlled by ETS1; ETS2; GABPA; GABPB2; SPI1.